Set: histidine
Species: Homo sapiens
Database: Harmonizome dataset GeneRIF Biological Term Annotations
Set type: biological term
Association: gene-biological term associations from literature-supported statements describing functions of genes
Measurement: association by literature curation

Genes (103):
ABCE1 ACADM ACHE ADH1B ALB AMPD3 APH1A APP APTX AVP B3GAT1 BPGM CA2 CA3 CASP3 CASP8 CASQ2 CDKN1A CDKN1B CFH CISD1 CLIC1 CLU CNDP1 COPS6
CPOX CTSB CUX1 CXCL8 CYBA CYBB CYGB DCPS DDC DNLZ DNPEP F8 FCGR2A FHIT GDI2 GOLGB1 GPR4 GRAP2 GRB2 HBA1 HBB HBG2 HCCS HDC HIF1AN
HINT1 HINT3 HSPA8 HSPA9 HTR3A HTT KCNB1 KCNG4 KCNK5 KCNN4 KIT KLF4 LINC00474 MB MET MMP20 MPPED2 MYT1L NGB NME1 NME2 OCRL ODC1 PGAM1 PHPT1
PKM PNLIP POLG PON1 PRKG1 PRSS1 PTGS2 PTPN23 RCE1 RHO RPE65 SLC20A1 SLC20A2 SNCA SOAT1 SOAT2 SOD1 SP1 SPHK1 TGFBI TIA1 TKTL1 TLR3 TNNI3 UGDH
VIPR1 YWHAG ZNF593
